plasma membrane repair
Homo sapiens, Gene Ontology annotations

The resealing of a cell plasma membrane after cellular wounding due to, for instance, mechanical stress.

Identifier: GO:0001778
Parent terms: is a plasma membrane organization; part of wound healing
Aspect: biological process
Evidence codes: IDA direct assay; IEA electronic annotation; IMP mutant phenotype; ISS sequence or structural similarity; NAS non-traceable author statement

Genes annotated directly (25):
- CHMP1B (charged multivesicular body protein 1B): involved in, IDA PMID:24482116; IEA
- CHMP3 (charged multivesicular body protein 3): involved in, IDA PMID:24482116; IEA
- CHMP7 (charged multivesicular body protein 7): involved in, IDA PMID:24482116; IEA
- CHMP2B (charged multivesicular body protein 2B): involved in, IDA PMID:24482116; IEA
- FER1L5 (fer-1 like family member 5): involved in, ISS; IEA
- CHMP4BP1 (charged multivesicular body protein 4B pseudogene 1): involved in, IEA
- ARL8B (ARF like GTPase 8B): involved in, IMP PMID:29592961
- SYTL4 (synaptotagmin like 4): involved in, IDA PMID:27325790
- TRIM72 (tripartite motif containing 72): involved in, ISS; IEA
- VPS4A (vacuolar protein sorting 4 homolog A): involved in, NAS PMID:24482116
- RAB3A (RAB3A, member RAS oncogene family): involved in, IDA PMID:27325790
- MYOF (myoferlin): involved in, ISS
- VPS4B (vacuolar protein sorting 4 homolog B): involved in, NAS PMID:24482116
- ANO5 (anoctamin 5): involved in, IMP PMID:33496727
- CHMP4C (charged multivesicular body protein 4C): involved in, IDA PMID:24482116; IEA
- SYT7 (synaptotagmin 7): involved in, ISS; IEA
- CHMP4A (charged multivesicular body protein 4A): involved in, IDA PMID:24482116; IEA
- CHMP2A (charged multivesicular body protein 2A): involved in, IDA PMID:24482116; IEA
- CHMP6 (charged multivesicular body protein 6): involved in, IDA PMID:24482116; IEA
- MYH9 (myosin heavy chain 9): involved in, IDA PMID:27325790
- SMPD1 (sphingomyelin phosphodiesterase 1): involved in, IDA PMID:20530211; IEA
- CHMP4B (charged multivesicular body protein 4B): involved in, IDA PMID:24482116; IEA
- CHMP5 (charged multivesicular body protein 5): involved in, IDA PMID:24482116; IEA
- SYT11 (synaptotagmin 11): involved in, ISS (occurs in astrocyte; part of response to wounding); IEA
- CHMP1A (charged multivesicular body protein 1A): involved in, IDA PMID:24482116; IEA

Complexes and other annotated entities (2):
- ESCRT-III complex: involved in, IDA PMID:24482116
- VPS4A/B complex: involved in, NAS PMID:24482116
